protein phosphatase activator activity (GO:0072542)
Homo sapiens, miEAA, GO Annotations indirect mature

microRNAs (452):
hsa-miR-3925-5p, hsa-miR-4538, hsa-miR-6828-5p, hsa-miR-1227-3p, hsa-miR-1304-5p, hsa-miR-548ai, hsa-let-7i-5p, hsa-miR-873-5p, hsa-miR-582-5p, hsa-miR-510-3p, hsa-miR-495-5p, hsa-miR-654-5p, hsa-miR-30a-5p, hsa-miR-6729-5p, hsa-miR-6893-5p, hsa-miR-4773, hsa-miR-518e-5p, hsa-miR-4680-5p, hsa-miR-2355-5p, hsa-miR-1914-5p, hsa-miR-4518, hsa-miR-1468-3p, hsa-miR-548aj-5p, hsa-miR-15a-5p, hsa-miR-1915-5p,
hsa-miR-4742-3p, hsa-miR-301b-3p, hsa-miR-595, hsa-miR-3184-5p, hsa-let-7a-5p, hsa-miR-8085, hsa-miR-3689c, hsa-miR-576-3p, hsa-miR-101-5p, hsa-miR-593-5p, hsa-miR-520a-5p, hsa-miR-6848-5p, hsa-miR-4441, hsa-miR-195-5p, hsa-miR-16-5p, hsa-miR-6788-5p, hsa-let-7c-3p, hsa-miR-6745, hsa-miR-185-5p, hsa-miR-3622b-5p, hsa-miR-548ar-3p, hsa-miR-3614-5p, hsa-miR-1279, hsa-miR-625-5p, hsa-miR-466,
hsa-miR-4478, hsa-miR-454-5p, hsa-miR-4483, hsa-let-7a-2-3p, hsa-miR-3973, hsa-miR-7-5p, hsa-miR-7854-3p, hsa-miR-1207-5p, hsa-miR-183-5p, hsa-miR-5582-3p, hsa-miR-3689b-3p, hsa-miR-4295, hsa-miR-17-5p, hsa-miR-450b-5p, hsa-miR-4728-5p, hsa-miR-6513-3p, hsa-miR-7162-3p, hsa-miR-655-3p, hsa-miR-6736-5p, hsa-miR-4270, hsa-miR-548an, hsa-miR-615-3p, hsa-miR-4659b-3p, hsa-miR-4709-3p, hsa-miR-598-3p,
hsa-miR-5590-5p, hsa-miR-6847-5p, hsa-miR-3680-3p, hsa-miR-6510-5p, hsa-miR-15b-5p, hsa-miR-520g-5p, hsa-miR-6728-5p, hsa-miR-579-3p, hsa-miR-181c-5p, hsa-miR-4277, hsa-miR-891b, hsa-miR-3929, hsa-miR-570-5p, hsa-miR-371b-3p, hsa-miR-519e-5p, hsa-miR-5700, hsa-miR-1276, hsa-miR-585-5p, hsa-miR-586, hsa-miR-1184, hsa-miR-4699-3p, hsa-miR-4303, hsa-miR-4524a-5p, hsa-miR-31-5p, hsa-miR-6841-3p,
hsa-miR-7856-5p, hsa-miR-320a-3p, hsa-miR-548x-5p, hsa-miR-130b-3p, hsa-miR-1297, hsa-miR-4452, hsa-miR-125a-5p, hsa-miR-507, hsa-miR-5192, hsa-miR-8055, hsa-miR-129-5p, hsa-miR-4280, hsa-miR-4779, hsa-miR-548ao-3p, hsa-miR-642b-3p, hsa-miR-222-3p, hsa-let-7g-5p, hsa-miR-4304, hsa-miR-548x-3p, hsa-miR-30b-3p, hsa-miR-523-5p, hsa-miR-4733-3p, hsa-miR-589-3p, hsa-miR-1246, hsa-miR-454-3p,
hsa-miR-7112-3p, hsa-miR-4488, hsa-miR-1237-5p, hsa-miR-3136-5p, hsa-miR-3196, hsa-miR-503-5p, hsa-miR-7160-5p, hsa-miR-6884-5p, hsa-miR-1972, hsa-miR-382-5p, hsa-miR-6836-5p, hsa-miR-6738-5p, hsa-miR-1265, hsa-miR-17-3p, hsa-miR-570-3p, hsa-miR-4262, hsa-miR-550b-2-5p, hsa-miR-6838-5p, hsa-miR-6500-3p, hsa-miR-940, hsa-miR-664b-3p, hsa-miR-557, hsa-miR-3664-3p, hsa-miR-4439, hsa-miR-518f-5p,
hsa-miR-4783-5p, hsa-miR-1911-5p, hsa-miR-6887-5p, hsa-miR-6799-5p, hsa-miR-19b-2-5p, hsa-miR-1324, hsa-miR-3941, hsa-miR-548aw, hsa-miR-6134, hsa-miR-4710, hsa-miR-525-5p, hsa-miR-6756-5p, hsa-miR-6766-5p, hsa-miR-653-5p, hsa-miR-6722-3p, hsa-miR-548aq-3p, hsa-miR-887-5p, hsa-miR-6132, hsa-miR-4701-3p, hsa-miR-5590-3p, hsa-miR-3617-5p, hsa-miR-548az-3p, hsa-miR-548aj-3p, hsa-miR-642a-3p, hsa-miR-548j-3p,
hsa-miR-4786-5p, hsa-miR-3616-3p, hsa-miR-4650-5p, hsa-miR-548e-3p, hsa-miR-196a-5p, hsa-miR-103a-3p, hsa-miR-3612, hsa-miR-3977, hsa-miR-30c-2-3p, hsa-miR-206, hsa-miR-374c-5p, hsa-miR-4802-3p, hsa-miR-4696, hsa-miR-6808-5p, hsa-miR-490-5p, hsa-miR-107, hsa-miR-6165, hsa-miR-590-3p, hsa-miR-4697-5p, hsa-miR-5586-5p, hsa-miR-6754-5p, hsa-miR-1253, hsa-miR-520c-5p, hsa-miR-3976, hsa-miR-548ae-3p,
hsa-miR-520g-3p, hsa-miR-340-5p, hsa-miR-6883-5p, hsa-miR-4458, hsa-miR-26a-5p, hsa-miR-4306, hsa-miR-1205, hsa-miR-363-5p, hsa-miR-4514, hsa-miR-122b-3p, hsa-miR-6760-3p, hsa-miR-648, hsa-miR-564, hsa-miR-148b-5p, hsa-miR-6761-5p, hsa-miR-3163, hsa-miR-4465, hsa-miR-122-5p, hsa-miR-1290, hsa-miR-3142, hsa-miR-6882-5p, hsa-miR-4260, hsa-miR-541-3p, hsa-miR-3185, hsa-miR-1910-3p,
hsa-miR-3978, hsa-miR-519c-5p, hsa-miR-539-5p, hsa-miR-1273h-5p, hsa-miR-1245b-5p, hsa-miR-21-3p, hsa-miR-5580-3p, hsa-miR-19b-3p, hsa-miR-7106-5p, hsa-miR-1261, hsa-miR-6779-5p, hsa-miR-548g-5p, hsa-miR-106b-5p, hsa-miR-7114-5p, hsa-miR-181d-5p, hsa-let-7b-5p, hsa-miR-30c-1-3p, hsa-miR-3664-5p, hsa-miR-4530, hsa-miR-6743-5p, hsa-miR-1909-3p, hsa-miR-515-5p, hsa-miR-493-5p, hsa-miR-6734-5p, hsa-miR-218-5p,
hsa-miR-26b-5p, hsa-miR-4763-3p, hsa-miR-6888-5p, hsa-miR-502-5p, hsa-miR-877-3p, hsa-miR-181a-5p, hsa-miR-671-5p, hsa-miR-3158-5p, hsa-miR-3613-3p, hsa-miR-4708-5p, hsa-miR-424-5p, hsa-miR-106a-3p, hsa-miR-4662a-3p, hsa-miR-876-5p, hsa-miR-522-5p, hsa-miR-19b-1-5p, hsa-miR-5589-3p, hsa-miR-6794-3p, hsa-miR-4644, hsa-miR-6780a-5p, hsa-miR-98-5p, hsa-miR-4257, hsa-miR-1827, hsa-miR-193a-3p, hsa-miR-6729-3p,
hsa-miR-410-3p, hsa-miR-4639-5p, hsa-miR-3123, hsa-miR-3148, hsa-miR-6795-5p, hsa-miR-548c-3p, hsa-miR-1294, hsa-miR-142-5p, hsa-miR-641, hsa-miR-650, hsa-miR-369-3p, hsa-miR-31-3p, hsa-miR-493-3p, hsa-miR-193b-3p, hsa-miR-583, hsa-miR-3175, hsa-miR-202-3p, hsa-miR-4693-3p, hsa-miR-365a-3p, hsa-miR-382-3p, hsa-miR-135b-5p, hsa-miR-6505-5p, hsa-miR-4719, hsa-miR-890, hsa-miR-1-3p,
hsa-miR-19a-3p, hsa-miR-3180, hsa-miR-6731-5p, hsa-miR-6079, hsa-miR-3605-5p, hsa-miR-5682, hsa-miR-6862-5p, hsa-miR-6511a-5p, hsa-miR-6752-3p, hsa-miR-665, hsa-miR-4770, hsa-miR-196b-5p, hsa-miR-484, hsa-miR-140-3p, hsa-miR-4649-5p, hsa-miR-301a-3p, hsa-miR-4678, hsa-miR-101-3p, hsa-miR-4311, hsa-miR-5695, hsa-miR-4524b-5p, hsa-miR-6867-5p, hsa-miR-485-5p, hsa-miR-5197-3p, hsa-miR-613,
hsa-miR-3167, hsa-miR-6871-3p, hsa-miR-619-3p, hsa-miR-7851-3p, hsa-miR-519b-5p, hsa-miR-1277-5p, hsa-miR-211-3p, hsa-miR-1208, hsa-miR-29c-3p, hsa-miR-1193, hsa-miR-4722-5p, hsa-miR-3180-5p, hsa-miR-142-3p, hsa-miR-4731-3p, hsa-miR-149-3p, hsa-miR-3611, hsa-miR-4688, hsa-miR-4453, hsa-miR-29b-3p, hsa-miR-130a-3p, hsa-miR-1305, hsa-miR-3617-3p, hsa-miR-6846-5p, hsa-miR-4251, hsa-miR-5696,
hsa-miR-548a-3p, hsa-miR-3665, hsa-let-7c-5p, hsa-miR-490-3p, hsa-miR-6792-5p, hsa-miR-361-5p, hsa-miR-511-3p, hsa-miR-6758-5p, hsa-miR-1914-3p, hsa-miR-3666, hsa-let-7g-3p, hsa-miR-3190-3p, hsa-miR-4777-5p, hsa-miR-486-3p, hsa-miR-6765-5p, hsa-miR-6785-5p, hsa-miR-1281, hsa-miR-4729, hsa-miR-5011-5p, hsa-miR-4736, hsa-miR-6874-3p, hsa-let-7f-5p, hsa-miR-29c-5p, hsa-miR-4329, hsa-miR-943,
hsa-miR-4428, hsa-miR-6894-5p, hsa-miR-23a-3p, hsa-miR-5187-5p, hsa-miR-548ba, hsa-miR-30d-5p, hsa-miR-520h, hsa-miR-4272, hsa-miR-6856-5p, hsa-miR-519a-5p, hsa-miR-634, hsa-miR-4672, hsa-miR-4712-3p, hsa-miR-27b-3p, hsa-miR-3065-3p, hsa-miR-4659a-3p, hsa-let-7d-5p, hsa-miR-4253, hsa-miR-548f-5p, hsa-miR-1262, hsa-miR-92a-3p, hsa-miR-423-5p, hsa-miR-3192-5p, hsa-miR-6077, hsa-miR-6816-5p,
hsa-miR-6721-5p, hsa-miR-22-3p, hsa-miR-2467-3p, hsa-miR-4760-3p, hsa-miR-548ag, hsa-miR-6504-3p, hsa-miR-1250-3p, hsa-miR-3180-3p, hsa-miR-29a-3p, hsa-miR-2278, hsa-miR-1293, hsa-miR-3138, hsa-miR-4711-5p, hsa-miR-4692, hsa-miR-3659, hsa-miR-1266-5p, hsa-miR-3689a-3p, hsa-miR-518d-5p, hsa-miR-5194, hsa-miR-34b-3p, hsa-miR-6124, hsa-miR-4668-5p, hsa-miR-664a-3p, hsa-miR-548f-3p, hsa-miR-4671-3p,
hsa-miR-19a-5p, hsa-miR-4801, hsa-miR-136-5p, hsa-miR-646, hsa-miR-383-3p, hsa-miR-425-5p, hsa-miR-190a-3p, hsa-miR-181b-5p, hsa-miR-548am-3p, hsa-let-7e-5p, hsa-miR-4500, hsa-miR-526a-5p, hsa-miR-335-5p, hsa-miR-548l, hsa-miR-134-3p, hsa-miR-6833-5p, hsa-miR-6873-5p, hsa-miR-432-3p, hsa-miR-891a-3p, hsa-miR-302c-5p, hsa-miR-769-5p, hsa-miR-510-5p, hsa-miR-497-5p, hsa-miR-143-3p, hsa-miR-6088,
hsa-miR-548ah-3p, hsa-miR-9500
